Organism: Mus musculus
Source: miEAA, GO Annotations indirect mature

microRNAs (6):
- mmu-miR-132-3p
- mmu-miR-15a-5p
- mmu-miR-3062-5p
- mmu-miR-335-3p
- mmu-miR-34b-5p
- mmu-miR-9-5p

microRNA set: choline binding (GO:0033265)
